Organism: Candida parapsilosis CDC317
Source: Gene Ontology annotations
Aspect: biological process
Evidence codes: IEA electronic annotation

Genes annotated directly (2):
- GCV1: acts upstream of or within, IEA
- GCV2: acts upstream of or within, IEA

Further genes annotated to more specific terms (1):
GCV3

GO term: glycine catabolic process
The chemical reactions and pathways resulting in the breakdown of glycine.
Identifier: GO:0006546
Synonyms: glycine breakdown; glycine catabolism; glycine degradation
Parent terms: is a glycine metabolic process; is a amino acid catabolic process; is a proteinogenic amino acid catabolic process
Child terms with annotated genes: glycine decarboxylation via glycine cleavage system (1)
